Organism: Homo sapiens
Source: ChEA3 tissue library, upper GI
Content: genes co-expressed with the factor in samples of this tissue

Co-expressed genes (300):
RP11-366L18.1, SLC10A4, ANKRD26P3, PRTG, RP11-364B14.3, ACTL6B, CATSPERQ, RP6-159A1.2, SLC6A5, GAPDHP64, RP1-13D10.3, RP11-561N12.6, GAD1, RAB28P3, RAB28P2, RP11-766F14.2, UBE2NL, TTC9B, KCNA3, ASTN1, RPL23AP73, ALDOAP1, CCDC188, IAPP, IPO8P1,
RP4-657E11.10, RP6-218J18.2, ZSWIM5, HNRNPA1P5, RP13-650G11.1, AC241377.1, SNRPGP15, ZNF605, RP11-745A24.1, CFAP20, PCDHA12, RP11-163O19.16, TCEAL7, TIGD4, ATE1OSP, LGALS14, RPL37P3, RP11-133K1.1, TMSB10, MTND1P9, GABARAP, PNMA1, TAS2R12P, AACSP1, ZNF547,
SLC45A1, KCNQ5, C6orf52, LRRD1, WEE1, RILP, RP11-680E19.1, GPKOW, TSBP1, SYT1, HNRNPA1P23, MPP3, XKR4, RD3, TMEM258, ZNF660, RPL17P49, CCNJ, GNG3, ZNHIT3, COX6B1, DCDC2C, CRACD, ZNF714, CALB1,
MYLIP, PHOX2A, DUSP8, UBE3AP2, CCL25, OST4, FLJ42102, MFSD1P1, SERP2, VPS29, MUC12, CACYBP, NRBF2, CAMK2N1, DIP2A, RP11-613M5.2, ASXL3, GUCY1A1, DOC2B, MSI1, RP11-543E8.2, CXXC4, R3HDML, SLC37A3, RIMS3,
TAGLN3, C2orf80, WBP2NL, PNOC, EEF1B2P7, KCNIP1, FAM171B, RPL31P2, ATG4A, FANCD2OS, CHEK2P2, RHCE, SOX12, FTH1P23, ZKSCAN8P1, PARD6A, RNF112, XRRA1, ZFR2, ZNF333, KRT10, APC2, WDSUB1, MSTN, KBTBD7,
ZNF331, RP3-393E18.1, FSTL5, KATNA1, RP11-366M4.11, RPL23AP66, RPL24, CGRRF1, IFNW1, PAQR9, GOLGA8VP, NDUFB2, PACRGL, MGST3, CYP3A51P, RPL23AP19, MAP6, TMEM255A, SRP14, RP5-837I24.5, HPR, KIFAP3, CNBD1, RPL28, SGO1P2,
EID1, MRGPRX1, SSBP3, HMGB3P22, RP11-33B1.1, RPE65, CTSF, MEMO1P3, SUMO1P1, PRR3, GPR22, NAA38, MPHOSPH9, PRH1-PRR4, SLC5A7, ARHGDIG, CEP97, RP11-71H17.1, CLIP3, RSBN1, STX10, C12orf76, DBIL5P2, OLFM1, NKIRAS1,
STMN4, HDAC2, MRGPRX2, TCEAL9, NDUFAB1, ZRANB3, GLULP5, MAPRE2, RP11-240B13.2, SEC14L6, KCNMB2, JAKMIP1, KIF3C, C2orf81, CELA2A, RP11-255M6.1, RP11-79P5.10, DEDD, TRIL, SOD1, NFE2L2, RP11-428G5.7, DOCK8-AS1, BUB3, PIK3CD,
YPEL4, ZBED3, CHORDC1, CTA-85E5.6, PBX4, RPL38, FAM204A, TEKT2, EDF1, ELL3, CNTFR, AC005300.5, COX5B, PRP4K, RP11-494K3.2, ISCA2, BACH2, KRT18P36, BIN1, DDAH2, KATNAL2, PLCB1, RPS6KL1, RPS20, MON1B,
PDCL3P6, NEURL2, SNRPN, ANKRA2, EPHA5, RNF5, SYT2, CACNG2, RPL5P27, DBNDD1, ATP8B3, FBLL1, LPAR2, KRT8P30, HSBP1, CLGN, DIABLO, COXFA4, ADAMTSL5, LARP4P, SIRT6, RAPGEF2, CHRNB4, CDH18, MLLT11,
PABPC1L2A, RP11-209A2.1, KIF5A, PCDHA1, HSH2D, MORF4L1, AC013470.6, NDUFV3, ZNF493, SPIRE2, RP11-435F17.1, MRPL22, MT3, COL6A5, LMNTD1, IAH1, MLC1, SEMA6D, BNC2, GSTA4, TMEM223, SETP21, MYH1, CDH13, RP11-841C19.1,
FO538757.1, ZRANB2, GARNL3, MARCKS, ELAVL3, GUCY1A2, CACNA1B, SEC61A2, CCNB3P1, SFT2D3, TBX4, SLC25A30, RPL3P4, POU3F4, SPIB, CHID1, NPTXR, MRPS24, DLX2, IGHVII-28-2, RP11-94D20.1, RHOXF2, FGF13, ACSM6, H3-3A

Transcription factor: TCF7L2 (transcription factor 7 like 2)
